# succinate transmembrane transport

Organism: Candida albicans SC5314
Source: Gene Ontology annotations
Aspect: biological process
Evidence codes: IBA biological aspect of ancestor

The process in which succinate is transported across a membrane.

Genes annotated directly (1):
- CAALFM_C603390WA (uncharacterized protein): involved in, IBA

Identifier: GO:0071422
Synonyms: succinate membrane transport; transmembrane succinate transport
Parent terms: is a succinate transport; is a carboxylic acid transmembrane transport
